Organism: Mus musculus
Source: Mouse Genome Informatics, Mammalian Phenotype annotations of single-gene genotypes

Genes whose perturbation gives this phenotype (1):
- Nos3 (nitric oxide synthase 3, endothelial cell): Nos3<tm1Plh>/Nos3<tm1Plh> PMID:9201025

Further genes annotated to more specific terms (4):
Stk39, Kcnk6, Calca, Apoe

Phenotype: abnormal systemic vascular resistance
anomaly in the normal force opposing blood flow in the peripheral blood vessels
Identifier: MP:0004877
Synonyms: abnormal SVR; abnormal total peripheral resistance
Parent terms: is a abnormal vascular resistance
Child terms with annotated genes: increased systemic vascular resistance (2); decreased systemic vascular resistance (2)
